Organism: Homo sapiens
Source: Harmonizome dataset TISSUES Text-mining Tissue Protein Expression Evidence Scores
Set type: tissue
Association: protein-tissue associations from automated text-mining of biomedical literature
Measurement: association by text-mining

Genes (467):
CA9, LTO1, ONECUT3, MMP2, TP53, CASP3, MMP9, CDH1, DEPDC1B, PRTFDC1, MED12L, TATDN2, MIA2, EGFR, COMMD9, PA2G4, CCND1, BIRC5, VEGFC, AKT1, PTGS2, BAX, DCTN3, ANXA5, EXOC4,
FAM168A, CASP8, SERPINB3, CDKN1A, CDCA2, CAB39L, ISCA2, PSMB10, TPD52L2, APIP, MAGED4B, MAGED4, MTMR3, COQ6, POT1, ROBO1, SNIP1, MIA3, TUBB4B, CASP9, SKP2, PIN1, CMTM5, CCNB1, FGFBP1,
MIR4315-1, MIR4315-2, TAPBP, CHEK1, G3BP1, FJX1, MIR346, HSP90B1, GET3, RRM2B, CDKN1B, BLCAP, ABCG2, HOXD10, JUN, TWIST1, MIA, CDH2, CCL23, ING5, HOXA6, STIP1, ENDOG, BCL2L1, DEFB1,
LIMD1, TNFSF10, OAZ1, CHFR, FGF3, GALNT2, UXT, ABCD4, MAP3K3, CENPH, CCT6A, SKIL, LOC102724852, PHOX2A, CDK2, S100A14, CDC25C, CTNNAL1, SERPINB4, MMP7, HOXA11, LIMA1, HDAC9, BATF2, ITPKA,
HIF1A, DBH, TGFB1, MMP1, HECA, SEC62, LASP1, UBE2E3, STOML2, MIR148B, PARP1, MTOR, CD44, ALX1, IGF2BP3, PKP4, CD55, MYCBP, DLEC1, ZNF410, ETV4, STAT3, PDPN, ANXA1, TRIP6,
MGMT, HOXA5, TIMP2, SART3, CACNA2D2, PLAU, RASSF2, CER1, CSMD1, CRADD, VEGFA, MT4, MAPK3, KIF2C, ETS1, CCNK, GPRC5A, TEP1, TKTL1, PCNA, BIRC2, LGALS3BP, KLK13, TUBB2A, ST14,
PRDM14, PROM1, MTUS1, AKAP9, HRAS, ODF1, CTTN, GADD45A, DSP, CDK2AP1, RLN1, NDUFA13, KLK6, TRIM44, WWP1, TIMP1, SFRP2, RAC3, FASLG, RAC1, FAT1, CXCR2, HSP90AA1, ATM, TGM3,
FNDC5, MIR25, TUBB, BMI1, MAGEA10, JDP2, HRH1, EPCAM, HOXD9, DICER1, E2F6, FERMT1, IKBKE, CDKN2A, ANO1, CST6, PPFIA1, LAMC1, SFN, RALB, MAP2, CIP2A, CDK1, BSG, BMF,
DEFB104B, SULF2, PTEN, FGF4, RARB, MTNR1A, PPOX, PRKDC, MIR27B, TNFRSF10B, HOXA9, MIR15B, MDM2, HOXB6, FADD, MIR137, MAU2, PHLDA1, FUCA1, NIPBL, DDIT3, MMP25, CD46, CDC25A, XRCC2,
PKP1, CDC27, RGS1, CPOX, SP1, MIR19A, ROBO3, QKI, FECH, NNMT, HOXD11, RB1, SLC2A1, GDF15, NFKBIA, CD109, PNMT, COL18A1, CAT, CNTN1, XCR1, CASP14, AGER, LGALS7B, EPS8,
CDC42, TLX1, PSMB4, HAX1, XCL1, TPD52, TLN1, SLPI, ADAM10, PTHLH, HOXB3, TERT, MIR10B, ELAVL1, LTBP3, VPS72, ING1, KLK10, EGFL7, HOXB2, SERPINB1, SFRP5, DEFB103B, HMMR, MAPK14,
ABCC5, DIRAS3, MAP3K7, CCNH, ATR, ACYP1, CASP2, TNF, LTBP2, IL1B, MAP4, HOXC8, MIRLET7B, HOXB5, BCL2A1, TNFRSF11B, KRT17, LGALS1, PXN, TGFBR1, NEU2, CTSL, RAD21, SUV39H1, PTTG1,
CRABP1, CFH, ABCB1, RACK1, GSTM2, RHOA, EPAS1, MMP3, CASP10, TPT1, BBC3, HDAC1, ISG15, IGFBP5, EP300, KRT14, MAPK8, IFNAR2, SEPTIN4, SAA2, CDC25B, FOXP1, MTA1, CHPF, CCNE1,
CTSS, WEE1, COL4A1, CRABP2, RUNX3, DNAJB1, TRPM7, SOS1, RPTOR, LAMA2, DAXX, IGFBP6, IL22, ROCK1, COL17A1, ATG5, CTSB, CASP7, PTGS1, ATP7A, JAK1, NRG1, FOS, PRSS1, BCL2,
CXCR5, PLCG1, CD83, ARHGEF12, GZMB, SPINK1, HBD, H2AC20, H2AC18, H2AC19, STX1A, AICDA, TPM3, TUBA1A, HAND1, LDHAL6B, ITGA6, JUND, HBB, PLA2G4A, TGFBR2, PRNP, PKLR, CRHR1, LDHAL6A,
PYM1, CCR8, PKM, RARS1, TSPO, ENGASE, TAC1, CHGB, BCL2L11, CTSK, AMACR, PSEN1, ZHX2, NDUFS3, DCN, PPARA, ICAM1, MYCN, CCN2, IARS1, PDHX, TOP1, MIR222, PCLAF, TYMS,
LDHB, F2, SLC1A1, KCNA1, LDHC, CCNA1, MYO6, CD274, DNM2, BECN1, ICAM2, IRF3, SLC6A2, TXN, MMP8, CD276, CD69, IL11, RIPK4, RALA, SPTA1, PDCD4, FLT4, IFNA1, CCL22,
ASCL1, GSTP1, HDAC2, TPM1, GSTA3, CXCR1, GSTA4, GSTA2, GOLPH3, MCRIP2, GSTA1, SASH1, IKBKB, TH, LDHA, ICAM3, CSN1S1, CCL17, SDC2, NRAS, SMO, FABP5, CCR1, IFI16, CD59,
FN1, SRC, ANG, RAC2, GABBR1, DTNBP1, CHAT, SAA1, DOCK1, TBP, MIR203A, EZH2, CRNN, SHH, BIRC7, CD5, SIRT1

Gene set: oral cancer cell line
